# SLR 26

Organism: Homo sapiens
Source: Enrichr library DepMap CRISPR GeneDependency CellLines 2023
Set type: genes whose CRISPR knockout reduces the fitness of a cancer cell line
Resource: https://depmap.org/

Genes (182):
ACD, ACSL4, ADH5, AGAP9, AHCYL1, ALG10B, APEX2, ARHGEF5, ARPC2, ATP13A1, ATP2C1, ATP5MG, ATP6V0A2, ATXN10, ATXN7L3, B3GAT3, BARD1, BRAP, BRAT1, BRD2, C18ORF21, C1QTNF4, C2CD4D, CA5A, CAMLG,
CDK5RAP3, CDK6, CEP85, CFAP144, CHTF8, CIP2A, CNN2, COG2, COG6, COXFA4, CPD, CRK, CRYGD, CSH2, CSK, CTAGE9, CUL2, DCTN1, DDRGK1, DMRTA2, E2F1, EIF5AL1, EMC4, EXT1, EXTL3,
FERMT2, FERMT3, FRG2C, FURIN, GAB1, GET4, GNL1, GOLGA6D, GOLGA8R, GPAT2, GPR137, GUCA2A, GZMH, H3-3B, HAP1, HAPLN2, HEATR3, HNF1B, HNRNPA1L2, HOXD13, IER3IP1, ILK, IMPDH1, INTS14, INTS15,
ITGAV, ITGB5, KCNJ9, KIF18B, KIF2C, KLF17, KPNA6, KRTAP5-1, KRTAP5-3, LCE1B, LGALS9, LLPH, LRRC37A2, LRRC37B, LSM14A, LST1, MAPKAP1, MDM2, MED7, MET, MYO1H, NASP, NAV1, NCOA4, NFE2L3,
ODR4, OR10C1, OR4D10, OR4K1, OST4, PAX8, PCNX3, PDCL, PDCL3, PIK3CB, PKN2, POLQ, POTEH, PPY, PRB2, PRCC, PRDX1, PRPF39, PRRC2A, PRRC2C, PSME3, PTAR1, PTBP1, PTK2, PTPN1,
PTPN20, RAB10, RAB1A, RAB42, RABIF, RBSN, RCOR2, RICTOR, RIF1, RILP, RPP25L, SCYL1, SEC23IP, SFTA2, SLC25A5, SLC29A2, SLC7A1, SNRNP48, SRRM2, SSBP3, TAF13, TAFAZZIN, TEKT4, TGFBRAP1, TLN1,
TMEM167A, TMEM41B, TNNT2, TPRKB, TRAPPC2L, TRNAU1AP, TSEN34, TSPYL5, UBA5, UBE2G2, UBE2H, UBIAD1, UFC1, UFL1, UFM1, UFSP2, UNC50, VCL, VPS16, VPS29, VPS45, VPS52, VPS54, WDR26, WDR73,
WWTR1, XRCC1, YEATS2, YIPF5, ZBTB12, ZFP36L1, ZNF674
